positive regulation of cellular response to amino acid starvation
Schizosaccharomyces pombe, Gene Ontology annotations

Any process that activates or increases the frequency, rate or extent of cellular response to amino acid starvation.

Identifier: GO:1903833
Synonyms: up regulation of cellular response to amino acid starvation; up-regulation of cellular response to amino acid starvation; upregulation of cellular response to amino acid starvation
Parent terms: is a positive regulation of response to nutrient levels; is a positive regulation of cellular process; is a regulation of cellular response to amino acid starvation
Regulates: positively regulates cellular response to amino acid starvation
Aspect: biological process
Evidence codes: IEA electronic annotation

Genes annotated directly (2):
- gtp1 (GTP-binding protein Gtp1): involved in, IEA
- SPOM_SPAC9.07C (GTPase Rbg1): involved in, IEA
